GO term: regulation of interleukin-1 production
Species: Bos taurus
Database: Gene Ontology annotations
Description: Any process that modulates the frequency, rate, or extent of interleukin-1 production.
Identifier: GO:0032652
Synonyms: regulation of IL-1 production
Parent terms: is a regulation of cytokine production
Regulates: regulates interleukin-1 production
Child terms with annotated genes: regulation of interleukin-1 alpha production (1); regulation of interleukin-1 beta production (42); negative regulation of interleukin-1 production (12); positive regulation of interleukin-1 production (34)
Aspect: biological process
Evidence codes: IEA electronic annotation; ISS sequence or structural similarity

Genes annotated directly (1):
- ANXA1 (annexin A1): involved in, IEA; ISS

Further genes annotated to more specific terms (48):
TRIM16, PANX1, CD36, F2R, EGR1, JAK2, TLR8, ZC3H12A, NLRC4, SERPINB1, TNFAIP3, PANX2, RIPK2, PML, P2RX7, INAVA, TLR6, IGF1, TLR4, ELF4, IL6, MEFV, FZD5, CPTP, HSPB1,
USP50, ARG2, AGER, MYD88, NOD2, ARRB2, CCL3, WNT5A, GHRL, APOA1, S100A13, CLEC7A, GLTPD2, GSDMD, CASP1, NLRP1, F2RL1, NR1H4, NLRP3, PANX3, TMED10, PYCARD, STAT3
